Disease: primary ciliary dyskinesia 24
Species: Homo sapiens
Database: GenCC gene-disease validity submissions
Identifier: MONDO:0014202

Genes (1):
- RSPH1 (radial spoke head component 1): moderate (autosomal recessive, Ambry Genetics); definitive (autosomal recessive, ClinGen) PMID:16507594 PMID:23993197; strong (autosomal recessive, Labcorp Genetics (formerly Invitae)) PMID:23993197; strong (autosomal recessive, PanelApp Australia) PMID:23993197; 1 more
